# HeadandNeck_Toruner04_20genes

Organism: Homo sapiens
Source: GeneSigDB
Tissue: Head and Neck Cancer
Study organism: Human
Platform: affy_U133A
Source paper: PMID 15381369, Table31

Table 3 List of the downregulated genes in oral squamous cell carcinoma (OSCC) Significant gene expression changes were determined independently with two different statistical methods. Fold change analysis using GeneSpring 6.0 detected 91 genes that were at least fourfold up- or downregulated. Significance analysis using the SAM program resulted in 327 genes with significant expression changes. The 53 genes common to both methods were further analyzed (table 2 and 3).

Genes (13):
CEACAM6, CLDN17, DSG1, GPX3, HPGD, ID4, KRT4, MAL, NPR3, PPP1R3C, SCEL, SPRR3, TGM3
